Organism: Homo sapiens
Source: Enrichr library Rare Diseases AutoRIF ARCHS4 Predictions
Set type: genes associated with a disease
Resource: https://amp.pharm.mssm.edu/geneshot/

Genes (200):
VSNL1, CTIF, NCDN, TMEM151B, YWHAH, SLC22A17, NYAP1, EPB41L1, PLEKHM2, CPLX2, SLC6A17, CLIP3, PI4KA, PCDHGC5, SPRYD3, PAQR6, FAM131B, STX1B, NDRG2, YWHAG, FBXO2, DIRAS2, BSN, SLC6A7, FBXO41,
DCTN1, IDS, CPLX1, SYT7, MAPK8IP1, PPP2R2C, DNAJB2, WBP2, MTURN, PPP3R1, DOCK3, SYNGR1, ATP2B3, ATP1A3, TUBB4A, ANKRD24, SCN2B, RAP1GAP, ITPK1, PIP5K1C, SLC25A23, ABR, MAPK8IP2, CAMTA2, RAB6B,
SLC12A5, ACAP3, SULT4A1, CLSTN3, SYT1, SNAP91, STX1A, ATN1, SCN1B, HPCAL4, KCNJ9, BRSK1, CNTNAP1, DNM1, IQSEC3, CASKIN1, TMEM59L, NPTX1, AK5, UNC13A, PRKCE, KCNQ2, CA11, LMTK3, RP5-1187M17.10,
NAPB, BCL2L2, PRKCZ, STXBP1, TMEM151A, CABP1, TPPP, KCNJ4, SPTAN1, PDZD4, GNAO1, PLEKHB1, GABRD, SNPH, MINK1, HPCA, CHRM1, ASPNAT, CHD5, GABARAPL1, SYN1, KIF3C, B3GAT1, CAMK2N1, CEND1,
KNDC1, HAPLN4, SYP, SLC8A2, AGAP3, SEPTIN4, DLGAP1, TOM1L2, DLG4, FAM163B, SLC6A1, CALM3, PACSIN1, CPNE6, NCS1, KIAA0513, PRKAR1B, CCK, RAB3A, RIMS3, SV2B, OGDHL, PSD, NDRG4, UNC5A,
KCNA2, HCN2, IGSF8, SLC17A7, MAP3K10, ADAM11, THRA, CHN1, NRXN2, PHYHIP, PHF24, SEPTIN5, KCNH3, MAP1A, FAIM2, APLP1, KLC2, DIRAS1, GAS7, MTSS2, OLFM1, SPTBN2, NGEF, PPFIA3, ADGRB2,
SLC1A2, ABCA2, KIF1A, KIF5A, MCF2L, AGAP2, DDN, PC, RUNDC3A, NRGN, CAMKK2, ARHGEF25, RAPGEF4, SPTBN4, GABBR1, CAMK2B, RPH3A, SNAP25, MAPRE3, PKD1, LGI3, SNCB, CADM3, KCNS1, FBXL16,
SYN2, KCNC3, ATP2B2, GDI1, SCAMP5, ATP6V0A1, DNAJC6, MAPK8IP3, PPP2R5B, IQSEC2, TOLLIP, RASGRF1, NPTXR, CDK5R2, JPH3, VAMP2, KCNC1, LYNX1, GRIN1, KCNT1, PPFIA4, PNMA8B, TEF, SLC25A18, CAMK2A

Gene set: Focal dystonia
